# IgA glomerulonephritis

Organism: Danio rerio
Source: Alliance of Genome Resources disease annotations
Evidence codes: IEA electronic annotation

A glomerulonephritis characterized by build up of IgA antibody in the glomerulus.

Associated genes (74):
- ace (angiotensin I converting enzyme (peptidyl-dipeptidase A) 1): implicated via orthology, IEA based on ACE (Hsa)
- acsm3 (acyl-CoA synthetase medium chain family member 3): implicated via orthology, IEA based on ACSM3 (Hsa)
- add1 (adducin 1 (alpha)): implicated via orthology, IEA based on ADD1 (Hsa)
- add2 (adducin 2 (beta)): implicated via orthology, IEA based on ADD2 (Hsa)
- agtr1a (angiotensin II receptor, type 1a): marker via orthology, IEA based on AGTR1 (Hsa)
- agtr1b (angiotensin II receptor, type 1b): marker via orthology, IEA based on AGTR1 (Hsa)
- agtr2 (angiotensin II receptor, type 2): implicated via orthology, IEA based on AGTR2 (Hsa) | marker via orthology, IEA based on AGTR2 (Hsa)
- b4galt1 (beta-1,4-galactosyltransferase 1): implicated via orthology, IEA based on B4galt1 (Mmu)
- b4galt1l (DP-Gal:betaGlcNAc beta 1,4- galactosyltransferase, polypeptide 1, like): implicated via orthology, IEA based on B4galt1 (Mmu)
- bfb (complement component bfb): implicated via orthology, IEA based on CFB (Hsa) | marker via orthology, IEA based on CFB (Hsa)
- c3a.1 (complement C3a, tandem duplicate 1): marker via orthology, IEA based on C3 (Hsa)
- c3a.2 (complement C3a, tandem duplicate 2): marker via orthology, IEA based on C3 (Hsa)
- c3a.3 (complement C3a, tandem duplicate 3): marker via orthology, IEA based on C3 (Hsa)
- c3a.4 (complement C3a, tandem duplicate 4): marker via orthology, IEA based on C3 (Hsa)
- c3a.6 (complement C3a, tandem duplicate 6): marker via orthology, IEA based on C3 (Hsa)
- c3b.1 (complement C3b, tandem duplicate 1): marker via orthology, IEA based on C3 (Hsa)
- c3b.2 (complement C3b, tandem duplicate 2): marker via orthology, IEA based on C3 (Hsa)
- ccl20a.3 (C-C motif chemokine ligand 20a, duplicate 3): marker via orthology, IEA based on CCL20 (Hsa)
- ccl20a.4 (C-C motif chemokine ligand 20a, duplicate 4): marker via orthology, IEA based on CCL20 (Hsa)
- ccl20b (C-C motif chemokine ligand 20b): marker via orthology, IEA based on CCL20 (Hsa)
- ccl20l (C-C motif chemokine ligand 20-like): marker via orthology, IEA based on CCL20 (Hsa)
- ccl35.2 (chemokine (C-C motif) ligand 35, duplicate 2): marker via orthology, IEA based on Ccl2 (Rno)
- ccl38.1 (chemokine (C-C motif) ligand 38, duplicate 1): marker via orthology, IEA based on Ccl2 (Rno)
- ccl38.6 (chemokine (C-C motif) ligand 38, duplicate 6): marker via orthology, IEA based on Ccl2 (Rno)
- ccr6a (C-C motif chemokine receptor 6a): marker via orthology, IEA based on CCR6 (Hsa)
- ccr6b (C-C motif chemokine receptor 6b): marker via orthology, IEA based on CCR6 (Hsa)
- cfb (complement factor B): marker via orthology, IEA based on CFB (Hsa) | implicated via orthology, IEA based on CFB (Hsa)
- cfbl (complement factor b, like): implicated via orthology, IEA based on CFB (Hsa) | marker via orthology, IEA based on CFB (Hsa)
- chga (chromogranin A): implicated via orthology, IEA based on CHGA (Hsa)
- cxcr2 (C-X-C motif chemokine receptor 2): implicated via orthology, IEA based on CXCR2 (Hsa)
- fabp1a (fatty acid binding protein 1a, liver): marker via orthology, IEA based on FABP1 (Hsa)
- fabp1b.1 (fatty acid binding protein 1b, tandem duplicate 1): marker via orthology, IEA based on FABP1 (Hsa)
- fabp1b.2 (fatty acid binding protein 1b, liver, tandem duplicate 2): marker via orthology, IEA based on FABP1 (Hsa)
- fas (Fas cell surface death receptor): implicated via orthology, IEA based on Fas (Rno)
- fn1a (fibronectin 1a): marker via orthology, IEA based on FN1 (Hsa)
- fn1b (fibronectin 1b): marker via orthology, IEA based on FN1 (Hsa)
- havcr1 (hepatitis A virus cellular receptor 1): marker via orthology, IEA based on HAVCR1 (Hsa)
- igf1ra (insulin like growth factor 1a receptor): implicated via orthology, IEA based on IGF1R (Hsa)
- igf1rb (insulin like growth factor 1b receptor): implicated via orthology, IEA based on IGF1R (Hsa)
- il1b (interleukin 1, beta): implicated via orthology, IEA based on IL1B (Hsa)
- il1fma (interleukin-1 family member A): implicated via orthology, IEA based on IL1RN (Hsa)
- itgb1a (integrin subunit beta 1a): marker via orthology, IEA based on ITGB1 (Hsa)
- itgb1b (integrin subunit beta 1b): marker via orthology, IEA based on ITGB1 (Hsa)
- mhc2d8.45b1 (major histocompatibility complex class II d8.45b1): implicated via orthology, IEA based on HLA-DQB1 (Hsa)
- mhc2dab (major histocompatibility complex class II DAB gene): implicated via orthology, IEA based on HLA-DQB1 (Hsa)
- mhc2dbb (major histocompatibility complex class II DBB gene): implicated via orthology, IEA based on HLA-DQB1 (Hsa)
- mhc2dcb (major histocompatibility complex class II DCB gene): implicated via orthology, IEA based on HLA-DQB1 (Hsa)
- mhc2dgb (major histocompatibility complex class II DGB gene): implicated via orthology, IEA based on HLA-DQB1 (Hsa)
- mmp14a (matrix metallopeptidase 14a (membrane-inserted)): marker via orthology, IEA based on Mmp14 (Rno)
- mmp14b (matrix metallopeptidase 14b (membrane-inserted)): marker via orthology, IEA based on Mmp14 (Rno)
- mtr (5-methyltetrahydrofolate-homocysteine methyltransferase): implicated via orthology, IEA based on MTR (Hsa)
- ngfa (nerve growth factor a (beta polypeptide)): implicated via orthology, IEA based on NGF (Hsa)
- ngfb (nerve growth factor b (beta polypeptide)): implicated via orthology, IEA based on NGF (Hsa)
- otub1a (OTU deubiquitinase, ubiquitin aldehyde binding 1a): marker via orthology, IEA based on OTUB1 (Hsa)
- otub1b (OTU deubiquitinase, ubiquitin aldehyde binding 1b): marker via orthology, IEA based on OTUB1 (Hsa)
- pde5aa (phosphodiesterase 5A, cGMP-specific, a): implicated via orthology, IEA based on PDE5A (Hsa)
- pde5ab (phosphodiesterase 5A, cGMP-specific, b): implicated via orthology, IEA based on PDE5A (Hsa)
- pla2g7 (phospholipase A2, group VII (platelet-activating factor acetylhydrolase, plasma)): implicated via orthology, IEA based on PLA2G7 (Hsa)
- ptgs1 (prostaglandin-endoperoxide synthase 1): implicated via orthology, IEA based on PTGS1 (Hsa)
- sele (selectin E): implicated via orthology, IEA based on SELE (Hsa), SELL (Hsa) | marker via orthology, IEA based on SELL (Hsa)
- shha (sonic hedgehog signaling molecule a): marker via orthology, IEA based on SHH (Hsa)
- shhb (sonic hedgehog signaling molecule b): marker via orthology, IEA based on SHH (Hsa)
- spry2 (sprouty RTK signaling antagonist 2): implicated via orthology, IEA based on SPRY2 (Hsa)
- stat4 (signal transducer and activator of transcription 4): implicated via orthology, IEA based on STAT4 (Hsa)
- tlr1 (toll-like receptor 1): implicated via orthology, IEA based on TLR1 (Hsa)
- tlr9 (toll-like receptor 9): implicated via orthology, IEA based on TLR9 (Hsa)
- tnfa (tumor necrosis factor a (TNF superfamily, member 2)): marker via orthology, IEA based on TNF (Hsa)
- tnfb (tumor necrosis factor b (TNF superfamily, member 2)): marker via orthology, IEA based on TNF (Hsa)
- tnfrsf1a (tumor necrosis factor receptor superfamily, member 1a): marker via orthology, IEA based on TNFRSF1A (Hsa)
- tnfrsf1b (tumor necrosis factor receptor superfamily, member 1B): marker via orthology, IEA based on TNFRSF1B (Hsa)
- tnfsf13b (TNF superfamily member 13b): implicated via orthology, IEA based on Tnfsf13b (Mmu)
- tnfsf14a (TNF superfamily member 14a): implicated via orthology, IEA based on Tnfsf14 (Mmu)
- wasa (WASP actin nucleation promoting factor a): implicated via orthology, IEA based on Was (Mmu)
- wasb (WASP actin nucleation promoting factor b): implicated via orthology, IEA based on Was (Mmu)

Identifier: DOID:2986
Synonyms: Berger's disease; Berger's IgA or IgG nephropathy; Berger disease; Bergers Disease; focal glomerulonephritis; Glomerulonephritides, IGA
Parent terms: is a glomerulonephritis; is a autoimmune disease
